# negative regulation of lymphocyte proliferation

Organism: Homo sapiens
Source: Harmonizome dataset GO Biological Process Annotations 2025
Set type: biological process
Association: gene-biological process associations from curated gene annotations
Measurement: association by literature curation

Any process that stops, prevents or reduces the rate or extent of lymphocyte proliferation. (Gene Ontology, GO_0050672)

Genes (44):
PLA2G2D, VSIG4, CR1, TNFRSF21, GLMN, IL10, LILRB4, SDC4, GPNMB, RC3H1, TNFRSF13B, CTLA4, SOX11, FOXP3, PTPN11, CD274, PPP1R9B, HLA-G, CDKN2A, LILRB1, CD80, HLA-DRB1, SFTPD, PDCD1LG2, LILRB2,
PLA2G2F, MNDA, RIPOR2, PLA2G5, TYROBP, CD300A, CD86, ATM, PLA2G2A, SLCO1B1, IL4I1, TINAGL1, HLA-E, FCGR2B, DLG5, TNFRSF14, VTCN1, BTLA, CEBPB

Link: http://amigo.geneontology.org/amigo/term/GO:0050672
